Organism: Macaca mulatta
Source: Gene Ontology annotations
Aspect: biological process
Evidence codes: IEA electronic annotation

Genes annotated directly (1):
- STRA6 (signaling receptor and transporter of retinol STRA6): involved in, IEA

GO term: nose morphogenesis
The process in which the anatomical structures of the nose are generated and organized. The nose is the specialized structure of the face that serves as the organ of the sense of smell and as part of the respiratory system. Includes the nasi externus (external nose) and cavitas nasi (nasal cavity).
Identifier: GO:0043585
Synonyms: nasus morphogenesis
Parent terms: is a sensory organ morphogenesis; part of nose development
